Set: 2M-SAreWA DGE
Species: Homo sapiens
Database: Enrichr library Enrichr Users Contributed Lists 2020
Set type: gene lists contributed by users
Resource: https://maayanlab.cloud/Enrichr

Genes (121):
- ADGRF2P (adhesion G protein-coupled receptor F2, pseudogene)
- AKT1 (AKT serine/threonine kinase 1)
- ALG2 (ALG2 alpha-1,3/1,6-mannosyltransferase)
- AP5Z1 (adaptor related protein complex 5 subunit zeta 1)
- ARHGEF25 (Rho guanine nucleotide exchange factor 25)
- ASB4 (ankyrin repeat and SOCS box containing 4)
- ASPRV1 (aspartic peptidase retroviral like 1)
- ATP4A (ATPase H+/K+ transporting subunit alpha)
- ATP6V1B2 (ATPase H+ transporting V1 subunit B2)
- B3GNT5 (UDP-GlcNAc:betaGal beta-1,3-N-acetylglucosaminyltransferase 5)
- BCS1L (BCS1 ubiquinol-cytochrome c reductase complex chaperone)
- BET1 (Bet1 golgi vesicular membrane trafficking protein)
- BMP8A (bone morphogenetic protein 8a)
- BMP8B (bone morphogenetic protein 8b)
- BTBD7 (BTB domain containing 7)
- CACNA2D1 (calcium voltage-gated channel auxiliary subunit alpha2delta 1)
- CAPZA2 (capping actin protein of muscle Z-line subunit alpha 2)
- CCDC14 (coiled-coil domain containing 14)
- CDRT4 (CMT1A duplicated region transcript 4)
- CEP126 (centrosomal protein 126)
- CEP44 (centrosomal protein 44)
- CFLAR (CASP8 and FADD like apoptosis regulator)
- CIITA (class II major histocompatibility complex transactivator)
- CNDP1 (carnosine dipeptidase 1)
- COLEC10 (collectin subfamily member 10)
- COMMD1 (copper metabolism domain containing 1)
- COQ8A (coenzyme Q8A)
- DHX58 (DExH-box helicase 58)
- DLGAP4 (DLG associated protein 4)
- DNAJC24 (DnaJ heat shock protein family (Hsp40) member C24)
- EMC7 (ER membrane protein complex subunit 7)
- ENPP6 (ectonucleotide pyrophosphatase/phosphodiesterase 6)
- ESCO2 (establishment of sister chromatid cohesion N-acetyltransferase 2)
- ESR2 (estrogen receptor 2)
- EXOSC7 (exosome component 7)
- FAM216B (family with sequence similarity 216 member B)
- FER (FER tyrosine kinase)
- FXN (frataxin)
- GALR1 (galanin receptor 1)
- GOLPH3L (golgi phosphoprotein 3 like)
- GPSM2 (G protein signaling modulator 2)
- HACL2 (2-hydroxyacyl-CoA lyase 2)
- HCCS (holocytochrome c synthase)
- HES6 (hes family bHLH transcription factor 6)
- HHIPL1 (HHIP like 1)
- HOXB9 (homeobox B9)
- HYPK (huntingtin interacting protein K)
- IL20RB (interleukin 20 receptor subunit beta)
- IPO13 (importin 13)
- IRAK3 (interleukin 1 receptor associated kinase 3)
- ITGB1BP2 (integrin subunit beta 1 binding protein 2)
- KLC1 (kinesin light chain 1)
- KLHDC1 (kelch domain containing 1)
- KLHL17 (kelch like family member 17)
- LRCH2 (leucine rich repeats and calponin homology domain containing 2)
- LST1 (leukocyte specific transcript 1)
- LTC4S (leukotriene C4 synthase)
- LYPLA1 (lysophospholipase 1)
- MAP7D1 (MAP7 domain containing 1)
- MED13L (mediator complex subunit 13L)
- MED28 (mediator complex subunit 28)
- MOB3A (MOB kinase activator 3A)
- MSC (musculin)
- NAA40 (N-alpha-acetyltransferase 40, NatD catalytic subunit)
- NNT (nicotinamide nucleotide transhydrogenase)
- NPFF (neuropeptide FF-amide peptide precursor)
- NUDT7 (nudix hydrolase 7)
- NUDT9 (nudix hydrolase 9)
- NUP62 (nucleoporin 62)
- OLIG2 (oligodendrocyte transcription factor 2)
- PCDHA10 (protocadherin alpha 10)
- PDIA5 (protein disulfide isomerase family A member 5)
- PDPR (pyruvate dehydrogenase phosphatase regulatory subunit)
- PHC1 (polyhomeotic homolog 1)
- PIN1 (peptidylprolyl cis/trans isomerase, NIMA-interacting 1)
- PLET1 (placenta expressed transcript 1)
- PRSS54 (serine protease 54)
- PSMA8 (proteasome 20S subunit alpha 8)
- RAB1B (RAB1B, member RAS oncogene family)
- RAB1C (RAB1C, member RAS oncogene family (pseudogene))
- RAPGEF6 (Rap guanine nucleotide exchange factor 6)
- RBKS (ribokinase)
- RBM18 (RNA binding motif protein 18)
- RNF133 (ring finger protein 133)
- RNF166 (ring finger protein 166)
- RNF225 (ring finger protein 225)
- RNF34 (ring finger protein 34)
- RPS6KA3 (ribosomal protein S6 kinase A3)
- SATB2 (SATB homeobox 2)
- SERPINA10 (serpin family A member 10)
- SFTPD (surfactant protein D)
- SHOC2 (SHOC2 leucine rich repeat scaffold protein)
- SIRAL1 (SIR2 antiphage like 1)
- SLC25A4 (solute carrier family 25 member 4)
- SLC26A3 (solute carrier family 26 member 3)
- SLC26A5 (solute carrier family 26 member 5)
- SMOX (spermine oxidase)
- SNW1 (SNW domain containing 1)
- SOX3 (SRY-box transcription factor 3)
- SPX (spexin hormone)
- TGS1 (trimethylguanosine synthase 1)
- TLCD1 (TLC domain containing 1)
- TMEM116 (transmembrane protein 116)
- TMEM143 (transmembrane protein 143)
- TMEM144 (transmembrane protein 144)
- TMEM41A (transmembrane protein 41A)
- TONSL (tonsoku like, DNA repair protein)
- TPSAB1 (tryptase alpha/beta 1)
- TPSB2 (tryptase beta 2)
- TRAPPC2 (trafficking protein particle complex subunit 2)
- TREML1 (triggering receptor expressed on myeloid cells like 1)
- TRIM13 (tripartite motif containing 13)
- TRIM36 (tripartite motif containing 36)
- TRPT1 (tRNA phosphotransferase 1)
- TUBGCP3 (tubulin gamma complex component 3)
- USP14 (ubiquitin specific peptidase 14)
- USP37 (ubiquitin specific peptidase 37)
- VKORC1L1 (vitamin K epoxide reductase complex subunit 1L1)
- VPS13A (vacuolar protein sorting 13 homolog A)
- YOD1 (YOD1 deubiquitinase)
- ZDHHC19 (zDHHC palmitoyltransferase 19)
